Photodynamic therapy induced HIF 1 survival signaling
Homo sapiens, Harmonizome dataset WikiPathways Pathways 2024

Link: https://www.wikipathways.org/pathways/WP3614.html
Set type: pathway
Association: protein-pathway associations from curated pathways
Measurement: association by literature curation

Genes (37):
ANGPT1, ANGPT2, ARNT, BAK1, BAX, BCL2A1, BCL2L1, BID, BIRC5, BNIP3, BNIP3L, EDN1, EGLN1, EPO, HIF1A, HIF1AN, HK1, IGFBP1, IGFBP2, IGFBP3, LDHA, MCL1, NOS2, PDHA1, PFKL,
PGK1, PKM, PMAIP1, PTGS2, SERPINE1, SLC16A1, SLC2A1, SLC2A3, TGFA, TGFB3, TP53, VEGFA
